# fucosylation

Organism: Homo sapiens
Source: Harmonizome dataset GeneRIF Biological Term Annotations
Set type: biological term
Association: gene-biological term associations from literature-supported statements describing functions of genes
Measurement: association by literature curation

The covalent attachment of a fucosyl group to an acceptor molecule. (Gene Ontology, GO_0036065)

Genes (12):
CDH1 EGFR FCGR3A FCN3 FUT8 GMDS HP MMP1 ORM1 SLC35C1 TF TIMP1
